Organism: Gallus gallus
Source: Gene Ontology annotations
Aspect: molecular function
Evidence codes: IEA electronic annotation

Genes annotated directly (1):
- PFKM: enables, IEA

Further genes annotated to more specific terms (7):
PFKFB2 PFKFB4 Q91348 PFKFB1 PFKP PFKL PFKFB3

GO term: phosphofructokinase activity
Catalysis of the transfer of a phosphate group, usually from ATP, to a phosphofructose substrate molecule.
Identifier: GO:0008443
Parent terms: is a phosphotransferase activity, alcohol group as acceptor; is a carbohydrate kinase activity
Child terms with annotated genes: 6-phosphofructokinase activity (3); 6-phosphofructo-2-kinase activity (5)
